Disease: hypogonadotropic hypogonadism 9 with or without anosmia
Species: Danio rerio
Database: Alliance of Genome Resources disease annotations
Description: A hypogonadotropic hypogonadism that is characterized by autosomal dominant inheritance and has material basis in heterozygous mutation in the NELF gene on chromosome 9q34, sometimes in association with mutation in another gene.
Identifier: DOID:0090085
Synonyms: HH9; NSMF-RELATED CONDITION
Parent terms: is a autosomal dominant disease; is a hypogonadotropic hypogonadism; is a Olfaction Disorders
Evidence codes: IEA electronic annotation

Associated genes (2):
- nsmfa (NMDA receptor synaptonuclear signaling and neuronal migration factor a): implicated via orthology, IEA based on NSMF (Hsa)
- nsmfb (NMDA receptor synaptonuclear signaling and neuronal migration factor b): implicated via orthology, IEA based on NSMF (Hsa)
